Coffin-Siris syndrome 8
Saccharomyces cerevisiae S288C, Alliance of Genome Resources disease annotations

A Coffin-Siris syndrome characterized by variable degrees of impaired intellectual development including speech impairment, hypotonia, feeding difficulties, and behavioral abnormalities and variable occurence of other dysmophic features that has material basis in heterozygous mutation in the SMARCC2 gene on chromosome 12q13.

Identifier: DOID:0112367
Synonyms: CSS8; SMARCC2-RELATED BAFOPATHY; SMARCC2-RELATED CONDITION
Parent terms: is a Coffin-Siris syndrome
Evidence codes: IEA electronic annotation

Associated genes (2):
- RSC8 (Rsc8p): implicated via orthology, IEA based on SMARCC2 (Hsa)
- SWI3 (Swi3p): implicated via orthology, IEA based on SMARCC2 (Hsa)
